Organism: Homo sapiens
Source: miEAA, GO Annotations indirect mature

microRNAs (20):
- hsa-miR-6833-5p
- hsa-miR-128-3p
- hsa-miR-376c-5p
- hsa-miR-183-3p
- hsa-miR-376b-5p
- hsa-miR-6512-5p
- hsa-miR-8056
- hsa-miR-6079
- hsa-miR-181a-5p
- hsa-miR-5701
- hsa-miR-208a-5p
- hsa-miR-4635
- hsa-miR-208b-5p
- hsa-miR-4752
- hsa-miR-4452
- hsa-miR-4326
- hsa-miR-3121-5p
- hsa-miR-3691-5p
- hsa-miR-148b-3p
- hsa-miR-1264

microRNA set: negative regulation of cardiac vascular smooth muscle cell differentiation (GO:2000723)
